basiconic sensillum
Drosophila melanogaster, Alliance of Genome Resources curated wild-type expression

A eo-type sensillum in which the external part has the form of a minute projecting cone or peg.

Identifier: FBbt:00005185
Synonyms: sensillum basiconicum
Parent terms: is a eo-type sensillum
Child terms with annotated genes: maxillary palp basiconic sensillum (10); basiconic sensillum of antennal segment 3 (34)

Genes expressed here (4):
- Gyc88E (Guanylyl cyclase at 88E): (embryonic stage 17, RNA in situ) PMID:15159437
- Gyc89Db (Guanylyl cyclase at 89Db): (embryonic stage 17, RNA in situ) PMID:15159437
- Obp28a (Odorant-binding protein 28a): (adult stage, immunohistochemistry) PMID:11754509
- tok (tolkin): (embryonic stage 17, northern) PMID:7813777

Further genes annotated to more specific terms (40):
- pros (prospero)
- Or85d (Odorant receptor 85d)
- Or22b (Odorant receptor 22b)
- Gr63a (Gustatory receptor 63a)
- Or71a (Odorant receptor 71a)
- Gr21a (Gustatory receptor 21a)
- Obp83a (Odorant-binding protein 83a)
- Or42a (Odorant receptor 42a)
- Or85b (Odorant receptor 85b)
- lz (lozenge)
- Or56a (Odorant receptor 56a)
- Or67a (Odorant receptor 67a)
- Or69a (Odorant receptor 69a)
- Or49b (Odorant receptor 49b)
- Or67b (Odorant receptor 67b)
- eys (eyes shut)
- Or49a (Odorant receptor 49a)
- Or47a (Odorant receptor 47a)
- Or33c (Odorant receptor 33c)
- Or67d (Odorant receptor 67d)
- Obp19d (Odorant-binding protein 19d)
- Orco (Odorant receptor co-receptor)
- Or85a (Odorant receptor 85a)
- Or47b (Odorant receptor 47b)
- Or42b (Odorant receptor 42b)
- Obp83b (Odorant-binding protein 83b)
- Or46a (Odorant receptor 46a)
- Or85e (Odorant receptor 85e)
- Or10a (Odorant receptor 10a)
- Or43b (Odorant receptor 43b)
- Or82a (Odorant receptor 82a)
- Or98a (Odorant receptor 98a)
- Obp19a (Odorant-binding protein 19a)
- Or59b (Odorant receptor 59b)
- Or59c (Odorant receptor 59c)
- ATP8B (ATPase 8B)
- Or22a (Odorant receptor 22a)
- pdm3 (pou domain motif 3)
- Or67c (Odorant receptor 67c)
- Or92a (Odorant receptor 92a)
